# NONMMUG025513

Organism: Mus musculus
Source: miEAA, NPInter mature

microRNAs (2):
mmu-miR-670-3p, mmu-miR-7061-3p
